thymidine phosphorylase activity (GO:0009032)
Homo sapiens, miEAA, GO Annotations indirect mature

microRNAs (1):
- hsa-miR-92a-3p
